exonucleolytic trimming to generate mature 5'-end of 5.8S rRNA from tricistronic rRNA transcript (SSU-rRNA, 5.8S rRNA, LSU-rRNA)
Aspergillus nidulans FGSC A4, Gene Ontology annotations

Exonucleolytic digestion of a pre-rRNA molecule to generate the mature 5'-end of a 5.8S rRNA molecule derived from an originally tricistronic pre-rRNA transcript that contained the Small Subunit (SSU) rRNA, the 5.8S rRNA, and the Large Subunit (LSU) rRNA in that order from 5' to 3' along the primary transcript.

Identifier: GO:0000465
Parent terms: is a rRNA 5'-end processing; part of maturation of 5.8S rRNA from tricistronic rRNA transcript (SSU-rRNA, 5.8S rRNA, LSU-rRNA)
Aspect: biological process
Evidence codes: IEA electronic annotation

Genes annotated directly (1):
- ANIA_10055 (ribosome biogenesis protein BRX1): involved in, IEA
